Organism: Xenopus laevis
Source: Gene Ontology annotations
Aspect: cellular component
Evidence codes: IEA electronic annotation

Genes annotated directly (1):
- itgb1.S (integrin subunit beta 1 S homeolog): located in, IEA

Further genes annotated to more specific terms (185):
abhd17c.S, sez6l2.S, dbnl.S, shank3.L, kcnk1.L, smn1.L, abr.S, lrfn3.S, ncdn.S, cplx2.L, prkcg.S, dhx36.S, mark2.S, kcnb2.S, gabra2.L, palm.S, n4bp3.L, palmd.S, calb2.S, samd4a.S, nsg1.S, cyp46a1.L, palm.L, bace1.S, gper1.S,
kcnk7.L, atoh7.L, lrfn3.L, lrit3.L, atoh7.S, abhd17a.S, kcnk6.S, alcam.L, elavl4.L, gabbr1.L, LOC108705066, cplx1.S, pcdh8.2.L, cdk5r1.S, pcdh8l.S, ephb1.L, trim9.L, cttn.S, gpm6a.L, fchsd1.S, abitram.S, tenm2.L, myo1d.L, dner.L, abhd17b.S,
trpv1.S, ptprd.L, samd4b.L, uri1.S, pdlim4.L, dner.S, shisa9.S, homer1.L, stmn2.L, fmr1.L, gphn.L, rph3a.S, ptprd.S, dhx36.L, oprm1.L, uri1.L, ephb3.S, cacna1c.S, cdk5r1.L, gopc.L, pcdh8.S, rgs8.S, mpdz.L, ptprs.S, klhl24.L,
smn1.S, shank2.S, sez6l.S, ephb1.S, pcdh8.L, cyp46a1.3.L, elovl5.L, n4bp3.S, elovl5.S, dagla.L, lamp5.S, nsg1.L, sgce.S, pcdh8.2.S, fgf13.L, gabbr1.S, amigo1.S, atp6ap2.S, gopc.S, mark3.L, adcy8.L, dbn1.L, crmp1.L, htr2a.S, gpm6a.S,
cplx1.L, oprm1.S, stmn2.S, mark3.S, ophn1.L, pten.S, mark4.L, casc3.L, abhd17b.L, abr.L, asic1.S, abhd17c.L, cplx2.S, casc3.S, azin2.S, trim9.S, adam11.L, prkcg.L, nr1d1.L, clstn2.S, crmp1.S, kcnd3.L, bace1.L, mark2.L, strn.S,
scn1b.L, glrb.L, samd4b.S, sez6l2.L, adcy8.S, neurl1.S, homer1.S, neurl1.L, shank3.S, syndig1.L, prph.L, atp13a2.L, htr2a.L, alcam.S, abhd17a.L, kcnk1.S, dbn1.S, ephb3.L, pten.L, bcr.S, arhgap44.S, nos1.L, syndig1.S, lrp2.L, ngdn.L,
scn1b.S, samd4a.L, cttn.L, hdac6.L, cttnbp2.L, atp6ap2.L, fmr1.S, dagla.S, kcnk6.L, ubxn2a.L, mark1.S, mark4.S, palmd.L, cdk5.L, pdlim4.S, farp1.S, shisa9.L, gabra2.S, atoh1.L, myo1d.S, fxr1.L, gper1.L, asic1.L, arhgap44.L, kcnb1.S,
pi4k2a.L, glrb.S, grm5.S, mark1.L, dbnl.L, calb2.L, cyp46a1.2.L, mapk8ip3.L, atoh1.S, gphn.S

GO term: somatodendritic compartment
The region of a neuron that includes the cell body (cell soma) and dendrite(s), but excludes the axon.
Identifier: GO:0036477
Parent terms: is a cellular anatomical structure
Child terms with annotated genes: neuronal cell body (60); dendritic tree (155)
